Organism: Homo sapiens
Source: Probes & Drugs

Targets (4):
- CACNA1C (calcium voltage-gated channel subunit alpha1 C): biochemical pActivity 10.82
- CACNA1D (calcium voltage-gated channel subunit alpha1 D): biochemical pActivity 10.82
- CACNA1S (calcium voltage-gated channel subunit alpha1 S): biochemical pActivity 10.82
- CACNA1F (calcium voltage-gated channel subunit alpha1 F): biochemical pActivity 10.82

Compound: PD003071
